# MPS IIID - Sanfilippo syndrome D

Organism: Homo sapiens
Source: Harmonizome dataset Reactome Pathways 2014
Set type: pathway

Genes (121):
- SLC9A1 (solute carrier family 9 member A1)
- SLC26A2 (solute carrier family 26 member 2)
- HAS1 (hyaluronan synthase 1)
- CHSY3 (chondroitin sulfate synthase 3)
- GNS (glucosamine (N-acetyl)-6-sulfatase)
- CHST2 (carbohydrate sulfotransferase 2)
- CHST3 (carbohydrate sulfotransferase 3)
- CD44 (CD44 molecule (IN blood group))
- NDST3 (N-deacetylase and N-sulfotransferase 3)
- DSEL (dermatan sulfate epimerase like)
- HMMR (hyaluronan mediated motility receptor)
- HS6ST1 (heparan sulfate 6-O-sulfotransferase 1)
- CHST11 (carbohydrate sulfotransferase 11)
- SGSH (N-sulfoglucosamine sulfohydrolase)
- NDST1 (N-deacetylase and N-sulfotransferase 1)
- CSGALNACT1 (chondroitin sulfate N-acetylgalactosaminyltransferase 1)
- OMD (osteomodulin)
- CHST5 (carbohydrate sulfotransferase 5)
- BCAN (brevican)
- LUM (lumican)
- CHPF (chondroitin polymerizing factor)
- IDUA (alpha-L-iduronidase)
- DCN (decorin)
- B4GALT6 (beta-1,4-galactosyltransferase 6)
- GXYLT1 (glucoside xylosyltransferase 1)
- CSGALNACT2 (chondroitin sulfate N-acetylgalactosaminyltransferase 2)
- CHST6 (carbohydrate sulfotransferase 6)
- EXT1 (exostosin glycosyltransferase 1)
- CHST9 (carbohydrate sulfotransferase 9)
- HS3ST1 (heparan sulfate-glucosamine 3-sulfotransferase 1)
- B3GNT1
- CHP1 (calcineurin like EF-hand protein 1)
- HEXB (hexosaminidase subunit beta)
- HS3ST6 (heparan sulfate-glucosamine 3-sulfotransferase 6)
- B4GALT3 (beta-1,4-galactosyltransferase 3)
- SDC3 (syndecan 3)
- B4GALT2 (beta-1,4-galactosyltransferase 2)
- ARSB (arylsulfatase B)
- GPC5 (glypican 5)
- SLC35B2 (solute carrier family 35 member B2)
- HYAL3 (hyaluronidase 3)
- B3GNT3 (UDP-GlcNAc:betaGal beta-1,3-N-acetylglucosaminyltransferase 3)
- HPSE2 (heparanase 2 (inactive))
- SLC26A1 (solute carrier family 26 member 1)
- EXT2 (exostosin glycosyltransferase 2)
- SDC1 (syndecan 1)
- BGN (biglycan)
- GUSB (glucuronidase beta)
- HS3ST3A1 (heparan sulfate-glucosamine 3-sulfotransferase 3A1)
- B4GALT4 (beta-1,4-galactosyltransferase 4)
- CHST15 (carbohydrate sulfotransferase 15)
- HS3ST3B1 (heparan sulfate-glucosamine 3-sulfotransferase 3B1)
- GLCE (glucuronic acid epimerase)
- GLB1 (galactosidase beta 1)
- LYVE1 (lymphatic vessel endothelial hyaluronan receptor 1)
- HS6ST3 (heparan sulfate 6-O-sulfotransferase 3)
- NCAN (neurocan)
- GLB1L (galactosidase beta 1 like)
- HS6ST2 (heparan sulfate 6-O-sulfotransferase 2)
- NDST2 (N-deacetylase and N-sulfotransferase 2)
- SDC4 (syndecan 4)
- GXYLT2 (glucoside xylosyltransferase 2)
- STAB2 (stabilin 2)
- HYAL2 (hyaluronidase 2)
- CSPG4 (chondroitin sulfate proteoglycan 4)
- B3GAT2 (beta-1,3-glucuronyltransferase 2)
- HS3ST2 (heparan sulfate-glucosamine 3-sulfotransferase 2)
- CHST12 (carbohydrate sulfotransferase 12)
- ST3GAL6 (ST3 beta-galactoside alpha-2,3-sialyltransferase 6)
- DSE (dermatan sulfate epimerase)
- CHSY1 (chondroitin sulfate synthase 1)
- PAPSS2 (3'-phosphoadenosine 5'-phosphosulfate synthase 2)
- SLC35D2 (solute carrier family 35 member D2)
- GPC4 (glypican 4)
- VCAN (versican)
- HS3ST5 (heparan sulfate-glucosamine 3-sulfotransferase 5)
- CHST14 (carbohydrate sulfotransferase 14)
- ABCC5 (ATP binding cassette subfamily C member 5)
- B3GALT6 (beta-1,3-galactosyltransferase 6)
- B4GALT1 (beta-1,4-galactosyltransferase 1)
- GPC3 (glypican 3)
- HAS3 (hyaluronan synthase 3)
- FMOD (fibromodulin)
- ST3GAL3 (ST3 beta-galactoside alpha-2,3-sialyltransferase 3)
- KERA (keratocan)
- B3GNT4 (UDP-GlcNAc:betaGal beta-1,3-N-acetylglucosaminyltransferase 4)
- NDST4 (N-deacetylase and N-sulfotransferase 4)
- ST3GAL2 (ST3 beta-galactoside alpha-2,3-sialyltransferase 2)
- GPC2 (glypican 2)
- SDC2 (syndecan 2)
- OGN (osteoglycin)
- PRELP (proline and arginine rich end leucine rich repeat protein)
- CSPG5 (chondroitin sulfate proteoglycan 5)
- CHST1 (carbohydrate sulfotransferase 1)
- GPC1 (glypican 1)
- HAS2 (hyaluronan synthase 2)
- HPSE (heparanase)
- B4GALT5 (beta-1,4-galactosyltransferase 5)
- B3GNT7 (UDP-GlcNAc:betaGal beta-1,3-N-acetylglucosaminyltransferase 7)
- AGRN (agrin)
- HS3ST4 (heparan sulfate-glucosamine 3-sulfotransferase 4)
- HS2ST1 (heparan sulfate 2-O-sulfotransferase 1)
- CHST13 (carbohydrate sulfotransferase 13)
- ST3GAL1 (ST3 beta-galactoside alpha-2,3-sialyltransferase 1)
- GPC6 (glypican 6)
- ACAN (aggrecan)
- ST3GAL4 (ST3 beta-galactoside alpha-2,3-sialyltransferase 4)
- IDS (iduronate 2-sulfatase)
- UST (uronyl 2-sulfotransferase)
- CHST7 (carbohydrate sulfotransferase 7)
- B3GNT2 (UDP-GlcNAc:betaGal beta-1,3-N-acetylglucosaminyltransferase 2)
- PAPSS1 (3'-phosphoadenosine 5'-phosphosulfate synthase 1)
- B4GALT7 (beta-1,4-galactosyltransferase 7)
- HYAL1 (hyaluronidase 1)
- SLC35B3 (solute carrier family 35 member B3)
- B3GAT3 (beta-1,3-glucuronyltransferase 3)
- B3GAT1 (beta-1,3-glucuronyltransferase 1)
- NAGLU (N-acetyl-alpha-glucosaminidase)
- CHPF2 (chondroitin polymerizing factor 2)
- HSPG2 (heparan sulfate proteoglycan 2)
- HEXA (hexosaminidase subunit alpha)
